phosphatidylinositol-3,4,5-trisphosphate 3-phosphatase activity
Rattus norvegicus, Gene Ontology annotations

Catalysis of the reaction: phosphatidylinositol-3,4,5-trisphosphate + H2O = phosphatidylinositol-4,5-bisphosphate + phosphate.

Identifier: GO:0016314
Synonyms: PI(3)P 3-phosphatase activity; PI(3,4,5)P3 3-phosphatase activity; PtdIns(3,4,5)P3 3-phosphatase activity
Parent terms: is a phosphatidylinositol trisphosphate phosphatase activity
Aspect: molecular function
Evidence codes: IBA biological aspect of ancestor; IDA direct assay; IEA electronic annotation; IMP mutant phenotype; ISO sequence orthology; ISS sequence or structural similarity

Genes annotated directly (4):
- Ptprq (protein tyrosine phosphatase, receptor type, Q): enables, IEA
- Inpp5e (inositol polyphosphate-5-phosphatase E): enables, IDA PMID:21436142
- Tpte2 (transmembrane phosphoinositide 3-phosphatase and tensin homolog 2): enables, IBA; ISO
- Pten (phosphatase and tensin homolog): enables, IDA PMID:17324556; IMP PMID:20628354; IEA; ISS; 2 more
